microRNA set: drug transmembrane transport
Species: Homo sapiens
Database: miEAA, miRPathDB GO Biological process mature

microRNAs (2):
hsa-miR-181a-5p, hsa-miR-9-5p
